Disease: Trichohepatoneurodevelopmental Syndrome
Species: Rattus norvegicus
Database: Rat Genome Database disease ontology annotations
Identifier: DOID:9007682
Synonyms: CCDC47-RELATED CONDITION; global developmental delay with dysmorphic features, liver dysfunction, pruritus, and woolly hair; THNS
Parent terms: is a syndrome; is a liver disease; is a hair disease; is a Neurodevelopmental Disorders; is a Pruritus
Evidence codes: ISO sequence orthology

Genes annotated directly (1):
- Ccdc47 (coiled-coil domain containing 47): ISO from OMIM; ISO from ClinVar PMID:25741868
